GO term: P-type cadmium transporter activity
Species: Bos taurus
Database: Gene Ontology annotations
Description: Enables the transfer of a solute or solutes from one side of a membrane to the other according to the reaction: ATP + H2O + Cd2+(in) = ADP + phosphate + Cd2+(out).
Identifier: GO:0008551
Synonyms: cadmium exporting ATPase activity; cadmium-translocating P-type ATPase activity
Parent terms: is a cadmium ion transmembrane transporter activity; is a P-type ion transporter activity; is a ATPase-coupled monoatomic cation transmembrane transporter activity
Aspect: molecular function
Evidence codes: IBA biological aspect of ancestor

Genes annotated directly (1):
- ATP7B (ATPase copper transporting beta): enables, IBA
